Organism: Caenorhabditis elegans
Source: Alliance of Genome Resources disease annotations
Evidence codes: IEA electronic annotation

Associated genes (1):
- ZK563.2 (Sodium-dependent phosphate transport protein 2B): implicated via orthology, IEA based on SLC34A1 (Hsa)

Disease: infantile hypercalcemia 2
A hypercalcemia that has material basis in homozygous or compound heterozygous mutation in the SLC34A1 gene on chromosome 5q35.
Identifier: DOID:0061135
Synonyms: HCINF2; Hypercalcemia, Infantile, 2
Parent terms: is a autosomal recessive disease; is a inherited metabolic disorder; is a Infantile Hypercalcemia
